Set: TG(20:3n6/22:5(4Z,7Z,10Z,13Z,16Z)/22:5(4Z,7Z,10Z,13Z,16Z))
Species: Homo sapiens
Database: Harmonizome dataset HMDB Metabolites of Enzymes
Link: http://www.hmdb.ca/metabolites/HMDB53921
Set type: metabolite
Association: protein-metabolite associations by manual literature curation
Measurement: association by literature curation

Genes (34):
- MOGAT3 (monoacylglycerol O-acyltransferase 3)
- APOB (apolipoprotein B)
- LIPA (lipase A, lysosomal acid type)
- CPT1B (carnitine palmitoyltransferase 1B)
- APOC3 (apolipoprotein C3)
- PNLIPRP2 (pancreatic lipase related protein 2 (gene/pseudogene))
- CPT2 (carnitine palmitoyltransferase 2)
- APOE (apolipoprotein E)
- P4HB (prolyl 4-hydroxylase subunit beta)
- LIPC (lipase C, hepatic type)
- LIPG (lipase G, endothelial type)
- CD36 (CD36 molecule (CD36 blood group))
- MGLL (monoglyceride lipase)
- CETP (cholesteryl ester transfer protein)
- DGAT1 (diacylglycerol O-acyltransferase 1)
- PNLIPRP1 (pancreatic lipase related protein 1)
- DGAT2 (diacylglycerol O-acyltransferase 2)
- MOGAT1 (monoacylglycerol O-acyltransferase 1)
- PLB1 (phospholipase B1)
- APOA5 (apolipoprotein A5)
- CEL (carboxyl ester lipase)
- SLC27A1 (solute carrier family 27 member 1)
- PNPLA3 (patatin like domain 3, 1-acylglycerol-3-phosphate O-acyltransferase)
- APOA1 (apolipoprotein A1)
- PNPLA4 (patatin like domain 4, phospholipase and triacylglycerol lipase)
- MTTP (microsomal triglyceride transfer protein)
- CES1 (carboxylesterase 1)
- LIPE (lipase E, hormone sensitive type)
- APOA4 (apolipoprotein A4)
- PNLIP (pancreatic lipase)
- MOGAT2 (monoacylglycerol O-acyltransferase 2)
- LPL (lipoprotein lipase)
- CPT1A (carnitine palmitoyltransferase 1A)
- LIPF (lipase F, gastric type)
